OSR2 (odd-skipped related transciption factor 2)
Homo sapiens, ChEA3 tissue library, ovary

Content: genes co-expressed with the factor in samples of this tissue

Co-expressed genes (300):
RP11-126D17.1, RP11-889L3.4, NDUFAF8, XAGE2, NKX6-2, RPL10AP2, COL8A1, BEX5, RP11-356M20.2, LCE3D, FGF8, RP1-22N22.1, MTND6P12, RP11-113I24.1, GMPSP1, RP11-328L11.1, CETN3, CAPN12, RPL10P3, RP11-402P6.13, AC079150.2, ARHGEF26, THG1L, CTD-2510F5.6, RP11-715G15.2,
TBCA, ATP5MC1P6, RPS23P8, MT1M, RP11-366M4.17, SOX15, SF3B5, CEMP1, RP11-691N7.6, RP11-74C1.2, CST6, ARL8A, RPL23AP57, ATP5MG, GCC1, RPS29, RP11-563H6.1, KISS1, RPS28, FGF23, RP11-8L18.2, LCMT2, LCE3E, UBALD2, RP11-306K13.1,
TTI2, RP11-777B9.5, CLIC2, CTD-2015H6.2, KRT10, PIM3, DNAJB5P1, AC144530.1, NOP56P1, EMC6, RPL23P4, RPS6P7, HMGB1P5, FAM180A, POP7, NACA4P, HMGN1P8, RPL37P6, WNT7B, RP11-36C20.1, FAU, MTND1P23, SOAT2, SFN, STK33P1,
RPSAP73, TFAP2C, RPS27A, RP3-399J4.2, CHCHD2, RPS12, KRT81, MAGOH, TAGLN2, RP11-603J24.9, PBDC1, RDM1, DPP6, SYNGR2, ARTN, HOMER3, HNRNPA1P55, PSMC1P10, RP11-40C6.2, AL928654.7, NSUN5, SLIRP, CTD-2062F14.2, CDS1, GARIN2,
NPM3, PPP1R14B, FARSA, RP11-380G5.3, APH1A, FASTK, ROMO1, RPSAP55, EMD, IL23A, HMGN1P26, GSTP1, S100A14, RNASEH2C, ATP5MC1, RPL23AP38, PAGR1, SPAG7, BCL2L12, RPL23AP58, CDKN2D, RP11-314A20.1, AC000089.3, SVIP, ITPA,
RHNO1, MAFF, NEDD8, ZMAT2, RPL12P16, NDUFS6, FRG1, JDP2, RPL34P6, RP4-814D15.2, RP11-235D19.2, CHMP4B, NSUN5P2, TATDN2, RP1-199H16.6, MRFAP1L1, MLLT10P1, HMGB1P24, RP11-477G18.2, CYRIB, PTPN1, RP11-392P7.1, RP11-162A23.5, HMCES, FAM25A,
GPR143, RP11-66C24.1, MTND6P24, RPL23AP31, COX17, EMC3-AS1, TRMT112, NSA2, RPL12P13, RP11-1029F8.1, FAM89B, KRT18P13, CMTM7, SIRT7, MAL, AC007228.8, ASF1B, MCTS1, LAMTOR1, ORMDL2, SH3BP5L, FABP5P10, SLC2A4RG, SNRPB2, LORICRIN,
RP11-174N3.4, TMEM125, ANAPC11, RP11-883G10.1, HMGB1P20, C12orf71, LSMEM2, RBFA, KDF1, TUBA4A, SSBP1, CKS1B, SLC66A2, VSTM1, GJB5, RP4-717I23.2, TAFA3, NDUFAB1, RPS12P23, EED, RP11-778J16.2, ALYREF, RPL12P8, MIF4GD, CDK2AP2,
TRAPPC6A, CCDC74BP1, MED27, COPS9, MTND3P25, SP6, IMP3, C1orf56, TUFT1, SEC61G, RPS4Y1, TICAM1, HERC2P7, DBI, TMED9, RPL27A, UQCC5, SORD2P, FSCN3, C11orf52, SNRPF, EIF5AL1, SS18L2, CCK, MAP2K3,
BIK, H2AZ2, KGD4, SRP14, RPL26P37, LYPLA2, KRT32, WFDC5, MT1P3, ANK3, IER2, VGLL1, CMTM8, RPS23P1, GPR87, REEP4, SIVA1, ATOX1, PKP3, RNF181, MRPS7, SYCP3, MED19, MRPL11, FTH1,
POLR2E, RP11-582E3.5, NDUFB2, FRG1HP, SUPT4H1, COX6C, UBE2C, TPRKB, NDUFA8, CYCSP55, RP4-612B18.1, COX14, ANKRD2, AC006509.7, TMEM256, HCCS, RP11-34P1.4, RP11-667M19.1, SNRPE, NKX3-1, RBM4, RP11-689E3.2, AC011933.2, DDT, AC016753.1,
UPK2, AC008914.1, LARP4P, OVOL1, ATP5F1E, COXFA4L3, LAMTOR2, PSMC1, PARD6A, RBM8A, AMD1P3, KAT7, TXNL4A, RP11-422P24.9, CRCT1, STRA13, JPT1, PCLAF, PROSER2, RBX1, POMP, CTD-2184D3.1, SCAMP2, MBP, NGDN
